DDX39B
Homo sapiens, miEAA, miRTarBase mature

microRNAs (61):
- hsa-miR-1237-5p
- hsa-miR-142-3p
- hsa-miR-1468-3p
- hsa-miR-185-3p
- hsa-miR-199a-3p
- hsa-miR-199b-3p
- hsa-miR-2115-3p
- hsa-miR-3129-5p
- hsa-miR-323a-5p
- hsa-miR-342-5p
- hsa-miR-3660
- hsa-miR-4256
- hsa-miR-4426
- hsa-miR-4433a-3p
- hsa-miR-4433b-3p
- hsa-miR-4447
- hsa-miR-4472
- hsa-miR-4488
- hsa-miR-4526
- hsa-miR-4647
- hsa-miR-4651
- hsa-miR-4662b
- hsa-miR-4664-5p
- hsa-miR-4675
- hsa-miR-4697-5p
- hsa-miR-4741
- hsa-miR-4768-3p
- hsa-miR-4786-3p
- hsa-miR-486-3p
- hsa-miR-548aj-5p
- hsa-miR-548aw
- hsa-miR-548f-5p
- hsa-miR-548g-5p
- hsa-miR-548x-5p
- hsa-miR-5680
- hsa-miR-6079
- hsa-miR-608
- hsa-miR-671-5p
- hsa-miR-6719-3p
- hsa-miR-6730-3p
- hsa-miR-6737-5p
- hsa-miR-6747-5p
- hsa-miR-6751-5p
- hsa-miR-6752-5p
- hsa-miR-6756-5p
- hsa-miR-6766-5p
- hsa-miR-6782-5p
- hsa-miR-6798-5p
- hsa-miR-6803-5p
- hsa-miR-6812-5p
- hsa-miR-6819-5p
- hsa-miR-6828-5p
- hsa-miR-6835-5p
- hsa-miR-6842-5p
- hsa-miR-6846-5p
- hsa-miR-6848-5p
- hsa-miR-6890-5p
- hsa-miR-7110-5p
- hsa-miR-876-3p
- hsa-miR-92a-2-5p
- hsa-miR-93-5p
